Disease: Ritscher-Schinzel syndrome 1
Species: Danio rerio
Database: Alliance of Genome Resources disease annotations
Description: A Ritscher-Schinzel syndrome that has material basis in homozygous mutation in the KIAA0196 gene on chromosome 8q24.
Identifier: DOID:0060571
Synonyms: RTSC1
Parent terms: is a autosomal recessive disease; is a Ritscher-Schinzel syndrome
Evidence codes: IEA electronic annotation

Associated genes (1):
- washc5 (WASH complex subunit 5): implicated via orthology, IEA based on WASHC5 (Hsa)
